MP_ABNORMAL_SINUS_VENOSUS_MORPHOLOGY
Mus musculus, MSigDB 2026.2.Mm, Mammalian Phenotype Ontology

any structural anomaly of the cavity at the caudal end of the embryonic cardiac tube in which the veins from the intra- and extraembryonic circulatory arcs unite; in the adult this becomes the portion of the right atrium known as the sinus of the vena cava

Exact source: MP:0003228

Members (7):
- Nkx2-5 (NK2 homeobox 5)
- Mef2c (myocyte enhancer factor 2C)
- Ntf3 (neurotrophin 3)
- F2r (coagulation factor II thrombin receptor)
- Shox2 (SHOX homeobox 2)
- Capns1 (calpain, small subunit 1)
- Dll4 (delta like canonical Notch ligand 4)
